Relations of Homo sapiens DDRGK1 in curated interaction databases, through Pathway Commons (part 1 of 2)

DDRGK1 interacts with ABCD3 (BioGRID) [PMID 32807901]; ABCF1 (BioGRID) [PMID 32807901]; ABCF2 (BioGRID) [PMID 32807901]; ABCF3 (BioGRID) [PMID 32807901]; ACADM (BioGRID) [PMID 32807901]; ACAT1 (BioGRID) [PMID 32807901]; ACBD5 (BioGRID) [PMID 34079125]; ACOT9 (BioGRID) [PMID 32807901]; ACP1 (BioGRID) [PMID 32807901]; ACTC1 (BioGRID) [PMID 32807901]; ACTG1 (BioGRID) [PMID 32807901]; ACTL6A (BioGRID) [PMID 26186194]; ADAMTS1 (BioGRID) [PMID 32807901]; ADAMTSL1 (BioGRID) [PMID 32807901]; ADAR (BioGRID) [PMID 32807901]; AFG2A (BioGRID) [PMID 32807901]; AFG2B (BioGRID) [PMID 32807901]; AFG3L2 (BioGRID) [PMID 32807901]; AGBL4 (BioGRID) [PMID 36674791]; AGK (BioGRID) [PMID 32807901]; AHCY (BioGRID) [PMID 32807901]; AHSA1 (BioGRID) [PMID 32807901]; AIFM1 (BioGRID) [PMID 32807901]; AIMP1 (BioGRID) [PMID 32160526, 32807901]; AIMP2 (BioGRID) [PMID 32807901].
DDRGK1 interacts with AKAP17A (BioGRID) [PMID 32807901]; AKR7A3 (IntAct/BioGRID) [PMID 26186194, 28514442, 33961781]; AKTIP (BioGRID) [PMID 32807901]; ALB (BioGRID) [PMID 32807901]; ALDH18A1 (BioGRID) [PMID 32807901]; ALDH3A2 (BioGRID) [PMID 32807901]; ALDOA (BioGRID) [PMID 32807901]; ALK (IntAct/BioGRID) [PMID 35384245]; ALKBH5 (BioGRID) [PMID 32807901]; ALYREF (BioGRID) [PMID 32807901]; ANKRD28 (BioGRID) [PMID 32807901]; ANKS6 (BioGRID) [PMID 32807901]; AOC3 (BioGRID) [PMID 32807901]; AP2A1 (BioGRID) [PMID 32807901]; AP2A2 (BioGRID) [PMID 32807901]; AP2B1 (BioGRID) [PMID 32807901]; AP2M1 (BioGRID) [PMID 32807901]; AP3D1 (BioGRID) [PMID 32807901]; APOBEC3C (BioGRID) [PMID 32807901]; APP (BioGRID) [PMID 21832049]; APPBP2 (BioGRID) [PMID 32807901]; ARCN1 (BioGRID) [PMID 32807901]; ARF3 (BioGRID) [PMID 32807901]; ARF4 (BioGRID) [PMID 32807901]; ARHGEF2 (BioGRID) [PMID 32807901].
DDRGK1 interacts with ARL1 (BioGRID) [PMID 32807901]; ASCC2 (BioGRID) [PMID 32807901]; ASNS (BioGRID) [PMID 32807901]; ASPH (BioGRID) [PMID 32807901]; ATAD3A (BioGRID) [PMID 32807901]; ATAD3B (BioGRID) [PMID 32807901]; ATF1 (BioGRID) [PMID 32807901]; ATG16L1 (BioGRID) [PMID 30196744]; ATP1A1 (BioGRID) [PMID 32807901]; ATP2A1 (BioGRID) [PMID 34079125]; ATP2A2 (BioGRID) [PMID 32807901]; ATP5F1A (BioGRID) [PMID 32807901]; ATP5F1B (BioGRID) [PMID 32807901]; ATP5F1C (BioGRID) [PMID 32807901]; ATP5MG (BioGRID) [PMID 32807901]; ATP5MK (BioGRID) [PMID 32807901]; ATP5PB (BioGRID) [PMID 32807901]; ATP5PO (BioGRID) [PMID 32807901]; ATR (BioGRID) [PMID 32807901]; ATXN10 (BioGRID) [PMID 32807901]; B3GAT1 (BioGRID) [PMID 34079125]; BANF1 (BioGRID) [PMID 32160526]; BCAP31 (BioGRID) [PMID 34079125]; BCAS2 (BioGRID) [PMID 32807901]; BCCIP (BioGRID) [PMID 32807901].
DDRGK1 interacts with BCLAF1 (BioGRID) [PMID 32807901]; BMS1 (BioGRID) [PMID 32807901]; BOLA2 (BioGRID) [PMID 32807901]; BOLA2B (BioGRID) [PMID 32807901]; BOP1 (BioGRID) [PMID 32807901]; BPNT2 (BioGRID) [PMID 22939629]; BRIX1 (BioGRID) [PMID 32160526, 32807901]; BSG (BioGRID) [PMID 32807901, 34709727]; BTF3 (BioGRID) [PMID 32807901]; BUB3 (BioGRID) [PMID 32807901]; BYSL (BioGRID) [PMID 32807901]; C11orf98 (BioGRID) [PMID 32807901]; C1QB (BioGRID) [PMID 32807901]; C1QBP (BioGRID) [PMID 32807901]; C1orf35 (BioGRID) [PMID 32807901]; C4A (BioGRID) [PMID 32807901]; C7orf50 (BioGRID) [PMID 32807901]; C8orf33 (BioGRID) [PMID 32807901]; CAAP1 (BioGRID) [PMID 32807901]; CACYBP (BioGRID) [PMID 32807901]; CALM1 (BioGRID) [PMID 32807901]; CALM2 (BioGRID) [PMID 32807901]; CALM3 (BioGRID) [PMID 32807901]; CAND1 (BioGRID) [PMID 32807901]; CAND2 (BioGRID) [PMID 32807901].
DDRGK1 interacts with CANX (IntAct/BioGRID) [PMID 29568061, 32807901]; CAPRIN1 (BioGRID) [PMID 32807901]; CAPZB (BioGRID) [PMID 32807901]; CBR1 (BioGRID) [PMID 32807901]; CBS (BioGRID) [PMID 32807901]; CBX2 (BioGRID) [PMID 32807901]; CCDC137 (BioGRID) [PMID 32807901]; CCDC47 (BioGRID) [PMID 32807901, 35271311]; CCDC6 (BioGRID) [PMID 35384245]; CCDC86 (BioGRID) [PMID 32807901]; CCNK (BioGRID) [PMID 32807901]; CCT2 (BioGRID) [PMID 32807901]; CCT3 (BioGRID) [PMID 32807901]; CCT4 (BioGRID) [PMID 32807901]; CCT5 (BioGRID) [PMID 32807901]; CCT6A (BioGRID) [PMID 32807901]; CCT7 (BioGRID) [PMID 32807901]; CCT8 (BioGRID) [PMID 32807901]; CDC20 (BioGRID) [PMID 32160526]; CDC42 (BioGRID) [PMID 31871319]; CDC5L (BioGRID) [PMID 32807901]; CDC73 (BioGRID) [PMID 32807901]; CDIPT (BioGRID) [PMID 32807901]; CDK1 (BioGRID) [PMID 32807901]; CDK11B (BioGRID) [PMID 32807901].
DDRGK1 interacts with CDK12 (BioGRID) [PMID 32807901]; CDK5RAP3 (IntAct/BioGRID) [PMID 17353931, 20228063, 26186194, 28514442, 32807901, 33961781 and 1 more]; CDKAL1 (BioGRID) [PMID 32807901]; CENPV (BioGRID) [PMID 32807901]; CEP170 (BioGRID) [PMID 32807901]; CEP78 (BioGRID) [PMID 32807901]; CFL1 (BioGRID) [PMID 32807901]; CFTR (IntAct) [PMID 35156780, 36012204]; CHERP (BioGRID) [PMID 32807901]; CHMP4B (BioGRID) [PMID 32160526]; CHORDC1 (BioGRID) [PMID 32807901]; CHRNA9 (IntAct/BioGRID) [PMID 26186194, 28514442]; CHTOP (BioGRID) [PMID 32807901]; CIP2A (BioGRID) [PMID 32807901]; CIRBP (BioGRID) [PMID 32807901]; CKAP2 (BioGRID) [PMID 32807901]; CKAP4 (BioGRID) [PMID 32807901, 34079125]; CKAP5 (BioGRID) [PMID 32807901]; CKB (BioGRID) [PMID 32807901]; CLASP2 (BioGRID) [PMID 32807901]; CLEC4D (BioGRID) [PMID 34709727]; CLEC4E (BioGRID) [PMID 34709727]; CLTC (BioGRID) [PMID 32807901]; CMAS (BioGRID) [PMID 32807901]; CMBL (BioGRID) [PMID 32807901].
DDRGK1 interacts with CMSS1 (BioGRID) [PMID 32807901]; CNIH4 (BioGRID) [PMID 32807901]; CNP (BioGRID) [PMID 32807901]; COIL (BioGRID) [PMID 32807901]; COL7A1 (BioGRID) [PMID 32807901]; COPA (BioGRID) [PMID 32807901]; COPB1 (BioGRID) [PMID 32807901]; COPB2 (BioGRID) [PMID 32807901]; COPE (BioGRID) [PMID 32807901]; COPG1 (BioGRID) [PMID 32807901]; COPG2 (BioGRID) [PMID 32807901]; COQ8A (BioGRID) [PMID 32807901]; COX15 (BioGRID) [PMID 32807901]; CPSF3 (BioGRID) [PMID 32807901]; CPSF6 (BioGRID) [PMID 32807901]; CPSF7 (BioGRID) [PMID 32807901]; CSDE1 (BioGRID) [PMID 32807901]; CSE1L (BioGRID) [PMID 32807901]; CSK (BioGRID) [PMID 32807901]; CSNK1A1 (BioGRID) [PMID 32807901]; CSNK2A3 (BioGRID) [PMID 32807901]; CSRP2 (BioGRID) [PMID 32807901]; CSTB (BioGRID) [PMID 32807901]; CTCF (BioGRID) [PMID 32807901]; CTPS1 (BioGRID) [PMID 32807901].
DDRGK1 interacts with CWC22 (BioGRID) [PMID 32807901]; CXADR (BioGRID) [PMID 34079125]; CXCR6 (BioGRID) [PMID 32807901]; CYC1 (BioGRID) [PMID 32807901]; CYCS (BioGRID) [PMID 32807901]; CYP2C9 (BioGRID) [PMID 34079125]; DAP3 (BioGRID) [PMID 32807901]; DARS1 (BioGRID) [PMID 32807901]; DDB1 (BioGRID) [PMID 32807901]; DDOST (BioGRID) [PMID 32807901]; DDX1 (BioGRID) [PMID 32807901]; DDX10 (BioGRID) [PMID 32807901]; DDX17 (BioGRID) [PMID 32807901]; DDX18 (BioGRID) [PMID 32807901]; DDX20 (BioGRID) [PMID 32807901]; DDX21 (BioGRID) [PMID 32807901]; DDX23 (BioGRID) [PMID 32807901]; DDX24 (BioGRID) [PMID 32807901]; DDX27 (BioGRID) [PMID 32807901]; DDX28 (BioGRID) [PMID 32807901]; DDX31 (BioGRID) [PMID 32807901]; DDX39A (BioGRID) [PMID 32807901]; DDX3X (BioGRID) [PMID 32807901]; DDX41 (BioGRID) [PMID 32807901]; DDX46 (BioGRID) [PMID 32807901].
DDRGK1 interacts with DDX47 (BioGRID) [PMID 32807901]; DDX49 (BioGRID) [PMID 32807901]; DDX5 (BioGRID) [PMID 32807901]; DDX50 (BioGRID) [PMID 32807901]; DDX51 (BioGRID) [PMID 32807901]; DDX52 (BioGRID) [PMID 32807901]; DDX54 (BioGRID) [PMID 32807901]; DDX55 (BioGRID) [PMID 32807901]; DDX56 (BioGRID) [PMID 32807901]; DDX6 (BioGRID) [PMID 32807901]; DEK (BioGRID) [PMID 32807901]; DERL1 (BioGRID) [PMID 34079125]; DGCR2 (BioGRID) [PMID 32807901]; DHCR7 (BioGRID) [PMID 32807901]; DHFR2 (BioGRID) [PMID 34079125]; DHRS7B (BioGRID) [PMID 32807901]; DHX15 (BioGRID) [PMID 32807901]; DHX16 (BioGRID) [PMID 32807901]; DHX30 (BioGRID) [PMID 32807901]; DHX37 (BioGRID) [PMID 32807901]; DHX57 (BioGRID) [PMID 32807901]; DHX8 (BioGRID) [PMID 32807901]; DHX9 (BioGRID) [PMID 32160526, 32807901]; DIMT1 (BioGRID) [PMID 32807901]; DIS3 (BioGRID) [PMID 32807901].
DDRGK1 interacts with DKC1 (BioGRID) [PMID 32807901]; DLD (BioGRID) [PMID 32807901]; DNAAF5 (BioGRID) [PMID 32807901]; DNAJA1 (BioGRID) [PMID 32807901]; DNAJA2 (BioGRID) [PMID 32807901]; DNAJA3 (BioGRID) [PMID 32807901]; DNAJB6 (BioGRID) [PMID 32807901]; DNAJC1 (BioGRID) [PMID 33957083]; DNAJC14 (BioGRID) [PMID 33957083]; DNAJC16 (BioGRID) [PMID 33957083]; DNAJC19 (BioGRID) [PMID 32807901]; DNAJC25 (BioGRID) [PMID 33957083]; DNAJC7 (BioGRID) [PMID 33957083]; DNAJC9 (BioGRID) [PMID 32807901]; DNM2 (BioGRID) [PMID 32807901]; DNMT1 (BioGRID) [PMID 32807901]; DPM1 (BioGRID) [PMID 32807901]; DPY19L3 (IntAct/BioGRID) [PMID 26186194, 28514442, 33961781]; DRG1 (BioGRID) [PMID 32807901]; DSTN (BioGRID) [PMID 32807901]; DYNLL1 (BioGRID) [PMID 32807901]; EBAG9 (BioGRID) [PMID 34079125]; EBNA1BP2 (BioGRID) [PMID 32807901]; ECPAS (BioGRID) [PMID 32807901]; EED (BioGRID) [PMID 32807901].
DDRGK1 interacts with EEF1B2 (BioGRID) [PMID 32807901]; EEF1E1 (BioGRID) [PMID 32807901]; EEF1G (BioGRID) [PMID 32807901]; EEF2 (BioGRID) [PMID 32807901]; EEFSEC (BioGRID) [PMID 32807901]; EFTUD2 (BioGRID) [PMID 28515276, 32807901]; EIF2AK2 (BioGRID) [PMID 32807901]; EIF2B1 (BioGRID) [PMID 32807901]; EIF2B2 (BioGRID) [PMID 32807901]; EIF2B3 (BioGRID) [PMID 32807901]; EIF2B4 (BioGRID) [PMID 32807901]; EIF2B5 (BioGRID) [PMID 32807901]; EIF2S1 (BioGRID) [PMID 32807901]; EIF2S2 (BioGRID) [PMID 32807901]; EIF2S3 (BioGRID) [PMID 32807901]; EIF3CL (BioGRID) [PMID 32807901]; EIF3D (BioGRID) [PMID 32807901]; EIF3E (BioGRID) [PMID 32807901]; EIF3G (BioGRID) [PMID 32807901]; EIF3I (BioGRID) [PMID 32807901]; EIF4A2 (BioGRID) [PMID 32807901]; EIF4A3 (BioGRID) [PMID 32807901]; EIF4E (BioGRID) [PMID 32807901]; EIF5A (BioGRID) [PMID 32807901]; EIF5B (BioGRID) [PMID 32807901].
DDRGK1 interacts with EIF6 (BioGRID) [PMID 32807901]; EIPR1 (BioGRID) [PMID 32807901]; ELAVL1 (BioGRID) [PMID 32807901]; ELAVL2 (BioGRID) [PMID 32807901]; ELOA (BioGRID) [PMID 32807901]; ELOB (BioGRID) [PMID 32807901]; ELOC (BioGRID) [PMID 32807901]; ELOVL5 (BioGRID) [PMID 34079125]; EMD (BioGRID) [PMID 32160526, 32807901, 34079125]; EME1 (BioGRID) [PMID 32807901]; EML4 (BioGRID) [PMID 32807901]; ENO1 (BioGRID) [PMID 32807901]; EPB41L4B (BioGRID) [PMID 32807901]; EPHA8 (IntAct/BioGRID) [PMID 35384245]; EPRS1 (BioGRID) [PMID 32807901]; ERGIC1 (BioGRID) [PMID 34079125]; ERGIC2 (BioGRID) [PMID 34079125]; ERH (BioGRID) [PMID 32807901]; ERLIN1 (BioGRID) [PMID 32807901]; ERLIN2 (BioGRID) [PMID 32807901]; ESR1 (IntAct/BioGRID) [PMID 31527615]; ESR2 (BioGRID) [PMID 29509190]; EVC2 (IntAct/BioGRID) [PMID 26638075]; EWSR1 (BioGRID) [PMID 32807901]; EXD2 (BioGRID) [PMID 32807901].
DDRGK1 interacts with EXOC1 (BioGRID) [PMID 32807901]; EXOC2 (BioGRID) [PMID 32807901]; EXOC3 (BioGRID) [PMID 32807901]; EXOC4 (BioGRID) [PMID 32807901]; EXOSC1 (BioGRID) [PMID 32807901]; EXOSC10 (BioGRID) [PMID 32807901]; EXOSC2 (BioGRID) [PMID 32807901]; EXOSC3 (BioGRID) [PMID 32807901]; EXOSC4 (BioGRID) [PMID 32807901]; EXOSC5 (BioGRID) [PMID 32807901]; EXOSC6 (BioGRID) [PMID 32807901]; EXOSC7 (BioGRID) [PMID 32807901]; EXOSC8 (BioGRID) [PMID 32807901]; EXOSC9 (BioGRID) [PMID 32807901]; EZR (BioGRID) [PMID 32807901]; FAF2 (BioGRID) [PMID 32807901]; FAM20C (BioGRID) [PMID 32149426]; FAM98A (BioGRID) [PMID 32807901]; FAM98B (BioGRID) [PMID 32807901]; FARSA (BioGRID) [PMID 32807901]; FAS (BioGRID) [PMID 34917906]; FASN (BioGRID) [PMID 32807901]; FAU (BioGRID) [PMID 32807901]; FBL (BioGRID) [PMID 32807901]; FBXO7 (BioGRID) [PMID 27503909].
DDRGK1 interacts with FCF1 (BioGRID) [PMID 32160526]; FGFR1 (IntAct/BioGRID) [PMID 35384245]; FHIP2A (IntAct) [PMID 34882091]; FHL1 (BioGRID) [PMID 32807901]; FIGNL1 (BioGRID) [PMID 32807901]; FIP1L1 (BioGRID) [PMID 32807901]; FIS1 (BioGRID) [PMID 32877691]; FKBP8 (BioGRID) [PMID 32877691]; FLT4 (IntAct/BioGRID) [PMID 35384245]; FMR1 (BioGRID) [PMID 32807901]; FOXA1 (BioGRID) [PMID 30572598]; FRG1 (BioGRID) [PMID 32807901]; FTSJ3 (BioGRID) [PMID 32807901]; FUS (BioGRID) [PMID 32807901]; FXR1 (BioGRID) [PMID 32807901]; FXR2 (BioGRID) [PMID 32807901]; G3BP1 (BioGRID) [PMID 32807901]; G3BP2 (BioGRID) [PMID 32807901]; GABRG3 (BioGRID) [PMID 32807901]; GAPDH (BioGRID) [PMID 32807901]; GAR1 (BioGRID) [PMID 32807901]; GARS1 (BioGRID) [PMID 32807901]; GCN1 (BioGRID) [PMID 32807901]; GEMIN2 (BioGRID) [PMID 32807901]; GEMIN4 (BioGRID) [PMID 32807901].
DDRGK1 interacts with GEMIN5 (BioGRID) [PMID 32807901]; GEMIN7 (BioGRID) [PMID 32807901]; GEMIN8 (BioGRID) [PMID 32807901]; GHITM (BioGRID) [PMID 32807901]; GJA1 (BioGRID) [PMID 34079125]; GJD3 (BioGRID) [PMID 34079125]; GLO1 (BioGRID) [PMID 32807901]; GLYR1 (BioGRID) [PMID 32807901]; GMPS (BioGRID) [PMID 32807901]; GNAI1 (BioGRID) [PMID 26186194]; GNB1L (BioGRID) [PMID 32807901]; GNL2 (BioGRID) [PMID 32160526, 32807901]; GNL3 (BioGRID) [PMID 32807901]; GNL3L (BioGRID) [PMID 32807901]; GPATCH4 (BioGRID) [PMID 32807901]; GRAMD2B (IntAct/BioGRID) [PMID 26186194, 28514442, 33961781]; GRSF1 (BioGRID) [PMID 32807901]; GRWD1 (BioGRID) [PMID 32807901]; GSPT2 (BioGRID) [PMID 32807901]; GSTP1 (BioGRID) [PMID 32807901]; GTF2F1 (BioGRID) [PMID 32807901]; GTF2H4 (BioGRID) [PMID 32807901]; GTF3C1 (BioGRID) [PMID 32807901]; GTF3C2 (BioGRID) [PMID 32807901]; GTF3C3 (BioGRID) [PMID 32807901].
DDRGK1 interacts with GTF3C4 (BioGRID) [PMID 32807901]; GTF3C5 (BioGRID) [PMID 32807901]; GTPBP1 (BioGRID) [PMID 32807901]; GTPBP10 (BioGRID) [PMID 32807901]; GTPBP4 (BioGRID) [PMID 32807901]; H1-0 (BioGRID) [PMID 32807901]; H1-10 (BioGRID) [PMID 32807901]; H1-3 (BioGRID) [PMID 32807901]; H2AC25 (BioGRID) [PMID 32807901]; H2BC18 (BioGRID) [PMID 32807901]; H2BC26 (BioGRID) [PMID 32807901]; H3C13 (BioGRID) [PMID 32807901]; H3C14 (BioGRID) [PMID 32807901]; H3C15 (BioGRID) [PMID 32807901]; H4C1 (BioGRID) [PMID 32807901]; H4C11 (BioGRID) [PMID 32807901]; H4C12 (BioGRID) [PMID 32807901]; H4C13 (BioGRID) [PMID 32807901]; H4C14 (BioGRID) [PMID 32807901]; H4C15 (BioGRID) [PMID 32807901]; H4C16 (BioGRID) [PMID 32807901]; H4C2 (BioGRID) [PMID 32807901]; H4C3 (BioGRID) [PMID 32807901]; H4C4 (BioGRID) [PMID 32807901]; H4C5 (BioGRID) [PMID 32807901].
DDRGK1 interacts with H4C6 (BioGRID) [PMID 32807901]; H4C8 (BioGRID) [PMID 32807901]; H4C9 (BioGRID) [PMID 32807901]; HACD3 (BioGRID) [PMID 32807901]; HADHA (BioGRID) [PMID 32807901]; HADHB (BioGRID) [PMID 32807901]; HAT1 (BioGRID) [PMID 32807901]; HBS1L (BioGRID) [PMID 32807901]; HDAC1 (BioGRID) [PMID 32807901]; HEATR1 (BioGRID) [PMID 32807901]; HEATR3 (BioGRID) [PMID 32160526, 32807901]; HERC5 (BioGRID) [PMID 32807901]; HIC2 (BioGRID) [PMID 32807901]; HIGD1C (BioGRID) [PMID 32807901]; HMGB1 (BioGRID) [PMID 32807901]; HNRNPA0 (BioGRID) [PMID 32807901]; HNRNPA1 (BioGRID) [PMID 32807901]; HNRNPA2B1 (BioGRID) [PMID 32807901]; HNRNPA3 (BioGRID) [PMID 32807901]; HNRNPAB (BioGRID) [PMID 32807901]; HNRNPC (BioGRID) [PMID 32807901]; HNRNPD (BioGRID) [PMID 32807901]; HNRNPDL (BioGRID) [PMID 32807901]; HNRNPF (BioGRID) [PMID 32160526, 32807901]; HNRNPH1 (BioGRID) [PMID 32807901].
DDRGK1 interacts with HNRNPH2 (BioGRID) [PMID 32807901]; HNRNPK (BioGRID) [PMID 32807901]; HNRNPL (BioGRID) [PMID 32807901]; HNRNPLL (BioGRID) [PMID 32807901]; HNRNPM (BioGRID) [PMID 32160526, 32807901]; HNRNPR (BioGRID) [PMID 32807901]; HNRNPU (BioGRID) [PMID 32807901]; HNRNPUL1 (BioGRID) [PMID 32807901]; HOXA3 (BioGRID) [PMID 32807901]; HP1BP3 (BioGRID) [PMID 32807901]; HPRT1 (BioGRID) [PMID 32807901]; HRAS (IntAct) [PMID 30194290]; HS2ST1 (BioGRID) [PMID 32807901]; HSCB (IntAct/BioGRID) [PMID 28380382]; HSD17B10 (BioGRID) [PMID 32807901]; HSD17B11 (BioGRID) [PMID 32807901, 34079125]; HSD17B12 (BioGRID) [PMID 32807901]; HSD17B4 (BioGRID) [PMID 32807901]; HSD3B7 (BioGRID) [PMID 34079125]; HSP90AA1 (BioGRID) [PMID 32807901]; HSP90AB1 (BioGRID) [PMID 32807901]; HSPA1A (BioGRID) [PMID 32160526, 32807901]; HSPA1B (BioGRID) [PMID 32160526, 32807901]; HSPA4 (BioGRID) [PMID 32807901]; HSPA5 (BioGRID) [PMID 32807901].
DDRGK1 interacts with HSPA7 (BioGRID) [PMID 32160526, 32807901]; HSPA8 (BioGRID) [PMID 32807901]; HSPA9 (BioGRID) [PMID 32807901]; HSPBP1 (BioGRID) [PMID 32807901]; HSPD1 (BioGRID) [PMID 32807901]; HSPE1 (BioGRID) [PMID 32807901]; HSPH1 (BioGRID) [PMID 32807901]; HTR6 (IntAct/BioGRID) [PMID 28298427]; IARS1 (BioGRID) [PMID 32807901]; IDH2 (BioGRID) [PMID 32807901]; IDI1 (BioGRID) [PMID 32807901]; IFRD2 (BioGRID) [PMID 32807901]; IGF1R (IntAct/BioGRID) [PMID 35384245]; IGF2BP1 (BioGRID) [PMID 32807901]; IGF2BP2 (BioGRID) [PMID 32807901]; IGF2BP3 (BioGRID) [PMID 32807901]; IGHMBP2 (BioGRID) [PMID 32807901]; IGKV4-1 (BioGRID) [PMID 32807901]; IK (BioGRID) [PMID 32807901]; ILF2 (BioGRID) [PMID 32807901]; ILF3 (BioGRID) [PMID 32807901]; ILKAP (BioGRID) [PMID 32807901]; IMMT (BioGRID) [PMID 32807901]; IMP4 (BioGRID) [PMID 32807901]; INSR (IntAct/BioGRID) [PMID 35384245].
DDRGK1 interacts with IPO4 (BioGRID) [PMID 32807901]; IPO5 (BioGRID) [PMID 32807901]; IPO7 (BioGRID) [PMID 32807901]; IPO8 (BioGRID) [PMID 32807901]; IPO9 (BioGRID) [PMID 32807901]; IQCF1 (BioGRID) [PMID 26186194]; IRS4 (BioGRID) [PMID 32160526, 32807901]; IYD (IntAct/BioGRID) [PMID 26186194, 28514442]; JUN (IntAct) [PMID 25609649]; KARS1 (BioGRID) [PMID 32807901]; KCTD12 (BioGRID) [PMID 32807901]; KCTD17 (BioGRID) [PMID 32807901]; KCTD2 (BioGRID) [PMID 32807901]; KCTD5 (BioGRID) [PMID 32807901]; KHDRBS1 (BioGRID) [PMID 32807901]; KHSRP (BioGRID) [PMID 32807901]; KIF11 (BioGRID) [PMID 32807901]; KIF14 (BioGRID) [PMID 32807901]; KIF2A (BioGRID) [PMID 32807901]; KIFC1 (BioGRID) [PMID 32160526, 32807901]; KIN (BioGRID) [PMID 32807901]; KNOP1 (BioGRID) [PMID 32807901]; KPNA2 (BioGRID) [PMID 32807901]; KPNB1 (BioGRID) [PMID 32160526, 32807901]; KRAS (IntAct/BioGRID) [PMID 30194290, 34079125].
DDRGK1 interacts with KRI1 (BioGRID) [PMID 32807901]; KRR1 (BioGRID) [PMID 32807901]; KRT1 (BioGRID) [PMID 32807901]; KRT10 (BioGRID) [PMID 32807901]; KRT14 (BioGRID) [PMID 32807901]; KRT2 (BioGRID) [PMID 32807901]; KRT6B (BioGRID) [PMID 32807901]; KRT9 (BioGRID) [PMID 32807901]; LACTB (BioGRID) [PMID 32807901]; LAMP1 (IntAct/BioGRID) [PMID 29568061, 34079125]; LAMP2 (BioGRID) [PMID 34079125]; LAMP3 (BioGRID) [PMID 34079125]; LARP1 (BioGRID) [PMID 32807901]; LARP1B (BioGRID) [PMID 32807901]; LARP4 (BioGRID) [PMID 32807901]; LAS1L (BioGRID) [PMID 32807901]; LBR (BioGRID) [PMID 32807901]; LDHA (BioGRID) [PMID 32807901]; LDHB (BioGRID) [PMID 32807901]; LIN28B (BioGRID) [PMID 32807901]; LLPH (BioGRID) [PMID 32807901]; LMAN1 (BioGRID) [PMID 34079125]; LMBR1L (BioGRID) [PMID 31073040]; LMNA (BioGRID) [PMID 34079125]; LMNB1 (BioGRID) [PMID 34079125].
DDRGK1 interacts with LNPK (BioGRID) [PMID 34079125]; LPCAT2 (BioGRID) [PMID 32807901]; LRPPRC (BioGRID) [PMID 32807901]; LRRC41 (BioGRID) [PMID 32807901]; LRRC47 (BioGRID) [PMID 32807901]; LRRC59 (BioGRID) [PMID 32788342, 32807901, 34079125]; LSG1 (BioGRID) [PMID 32807901]; LSM3 (BioGRID) [PMID 32807901]; LSM7 (BioGRID) [PMID 32807901]; LTV1 (BioGRID) [PMID 32160526, 32807901]; LUC7L (BioGRID) [PMID 32807901]; LUC7L2 (BioGRID) [PMID 32807901]; LUC7L3 (BioGRID) [PMID 32807901]; LYAR (BioGRID) [PMID 32160526, 32807901]; MAB21L2 (BioGRID) [PMID 33961781]; MAGEB2 (BioGRID) [PMID 32807901]; MAGED2 (BioGRID) [PMID 32807901]; MAGT1 (BioGRID) [PMID 32807901]; MAP4K4 (BioGRID) [PMID 32807901]; MAP7 (BioGRID) [PMID 32807901]; MAPK6 (BioGRID) [PMID 32807901]; MAPKAPK2 (BioGRID) [PMID 32807901]; MARCHF5 (BioGRID) [PMID 32877691]; MARCKS (BioGRID) [PMID 34079125]; MARK2 (BioGRID) [PMID 32807901].
DDRGK1 interacts with MARS1 (BioGRID) [PMID 32807901]; MATR3 (BioGRID) [PMID 32807901]; MAZ (BioGRID) [PMID 32807901]; MCM3 (BioGRID) [PMID 32807901]; MCM5 (BioGRID) [PMID 32807901]; MCM7 (BioGRID) [PMID 32807901]; MDH2 (BioGRID) [PMID 32807901]; MDN1 (BioGRID) [PMID 32807901]; METTL13 (BioGRID) [PMID 32807901]; MGST3 (BioGRID) [PMID 32807901]; MID1 (BioGRID) [PMID 32807901]; MIF (BioGRID) [PMID 32807901]; MMS19 (BioGRID) [PMID 32807901]; MOGS (BioGRID) [PMID 32807901]; MON2 (BioGRID) [PMID 32807901]; MORC2 (BioGRID) [PMID 32807901]; MOV10 (BioGRID) [PMID 32807901]; MPHOSPH6 (BioGRID) [PMID 32807901]; MRM3 (BioGRID) [PMID 32807901]; MRPL10 (BioGRID) [PMID 32807901]; MRPL11 (BioGRID) [PMID 32807901]; MRPL12 (BioGRID) [PMID 32807901]; MRPL16 (BioGRID) [PMID 32807901]; MRPL22 (BioGRID) [PMID 32807901]; MRPL24 (BioGRID) [PMID 32807901].
DDRGK1 interacts with MRPL41 (BioGRID) [PMID 32807901]; MRPL46 (BioGRID) [PMID 32807901]; MRPS10 (BioGRID) [PMID 32807901]; MRPS12 (BioGRID) [PMID 32807901]; MRPS16 (BioGRID) [PMID 32807901]; MRPS17 (BioGRID) [PMID 32807901]; MRPS18B (BioGRID) [PMID 32807901]; MRPS2 (BioGRID) [PMID 32807901]; MRPS22 (BioGRID) [PMID 32807901]; MRPS23 (BioGRID) [PMID 32807901]; MRPS24 (BioGRID) [PMID 32807901]; MRPS25 (BioGRID) [PMID 32807901]; MRPS26 (BioGRID) [PMID 32807901]; MRPS27 (BioGRID) [PMID 32807901]; MRPS28 (BioGRID) [PMID 32807901]; MRPS31 (BioGRID) [PMID 32807901]; MRPS34 (BioGRID) [PMID 32807901]; MRPS35 (BioGRID) [PMID 32807901]; MRPS5 (BioGRID) [PMID 32807901]; MRPS7 (BioGRID) [PMID 32807901]; MRPS9 (BioGRID) [PMID 32807901]; MRTO4 (BioGRID) [PMID 32807901]; MSI1 (BioGRID) [PMID 32807901]; MSMO1 (BioGRID) [PMID 22939629]; MTA2 (BioGRID) [PMID 32807901].
DDRGK1 interacts with MTCH1 (BioGRID) [PMID 32807901]; MTCH2 (BioGRID) [PMID 32807901]; MTDH (BioGRID) [PMID 32807901]; MTERF3 (BioGRID) [PMID 22939629]; MTPAP (BioGRID) [PMID 32807901]; MTREX (BioGRID) [PMID 32807901]; MYBBP1A (BioGRID) [PMID 32160526, 32807901]; MYEF2 (BioGRID) [PMID 32807901]; MYH11 (BioGRID) [PMID 32807901]; MYH9 (BioGRID) [PMID 32160526, 32807901]; MYL12B (BioGRID) [PMID 32807901]; MYL6 (BioGRID) [PMID 32807901]; MYO18A (IntAct/BioGRID) [PMID 26186194, 28514442, 32807901, 33961781]; NAA40 (BioGRID) [PMID 33916271]; NACA (BioGRID) [PMID 32807901]; NAP1L1 (BioGRID) [PMID 32807901]; NAT10 (BioGRID) [PMID 32160526, 32807901]; NCAPD3 (BioGRID) [PMID 32807901]; NCAPG2 (BioGRID) [PMID 32807901]; NCBP1 (BioGRID) [PMID 32807901]; NCL (BioGRID) [PMID 32807901]; NCLN (BioGRID) [PMID 35271311]; NDUFA4 (BioGRID) [PMID 32807901]; NDUFS7 (BioGRID) [PMID 32807901]; NDUFS8 (BioGRID) [PMID 32807901].
DDRGK1 interacts with NEMF (BioGRID) [PMID 32807901]; NEPRO (BioGRID) [PMID 32807901]; NF1 (BioGRID) [PMID 32807901]; NFXL1 (BioGRID) [PMID 32807901]; NIFK (BioGRID) [PMID 32807901]; NIP7 (BioGRID) [PMID 32807901]; NIPSNAP1 (BioGRID) [PMID 32807901]; NKAP (BioGRID) [PMID 32807901]; NKRF (BioGRID) [PMID 32807901]; NME2 (BioGRID) [PMID 32807901]; NME4 (BioGRID) [PMID 32807901]; NMNAT1 (BioGRID) [PMID 32807901]; NMT1 (BioGRID) [PMID 32807901]; NOB1 (BioGRID) [PMID 32807901]; NOC2L (BioGRID) [PMID 32807901]; NOC3L (BioGRID) [PMID 32807901]; NOC4L (BioGRID) [PMID 32807901]; NOL11 (BioGRID) [PMID 32807901]; NOL9 (BioGRID) [PMID 32807901]; NOM1 (BioGRID) [PMID 32807901]; NONO (BioGRID) [PMID 32807901]; NOP14 (BioGRID) [PMID 32807901]; NOP16 (BioGRID) [PMID 32807901]; NOP2 (BioGRID) [PMID 32807901]; NOP53 (BioGRID) [PMID 32807901].